Gene set: PTK2
Organism: Saccharomyces cerevisiae
Source: YeastEnrichr library PPI Hubs BioGRID 2018
Set type: interaction partners of the named gene

Genes (226):
SPT16, CCR4, PUF2, YCR023C, WHI5, YLR257W, KIN3, PSD2, CIN5, KKQ8, NTR2, MCM3, NVJ2, PRP6, PTC6, NMT1, CCW22, PHO13, PKP2, NIF3, CDC28, PFF1, RNH70, SHP1, SOL2,
TPK3, MLF3, WTM1, HSH155, RTS3, VHS2, YML096W, YER010C, ARE2, GCN5, YMR196W, MIS1, PTK2, ARB1, MTC1, CKI1, AVT1, STR2, PGM1, SER33, RRP12, NSR1, STE11, ATG19, MDH3,
DCS1, CYC3, SSC1, ZRG17, YAK1, SKO1, VTC3, POL3, ICS2, AIM17, VMA5, STB3, YAP1802, GSY2, CDC31, DGR2, IDS2, ISW1, AZF1, YHR022C, AKL1, DED1, NTH1, FOL2, GPH1,
AVT3, ARC1, ALY1, NPT1, LAP2, SPC42, AVT4, ALR1, VIP1, OLE1, MSN4, YPK3, YGR210C, CDC48, IRC8, CYK3, ALY2, YNL284C-A, UTR1, LAF1, MSB3, LAC1, BDF2, SEC24, NAB2,
YUH1, ARC19, DRS1, NDC1, MAM33, BBC1, YJR056C, TKL1, MDR1, UME6, PSP1, YKR041W, ENT5, RMD8, VPS55, SSD1, APJ1, PRS1, PXL1, ERG20, SPE1, SSP1, ENT4, STF2, RSP5,
CAF20, PMA1, AFG2, SKG1, MGA1, DHH1, FRA1, TOM71, CCT4, SSA1, FPK1, POX1, HRI1, PDX3, PHO90, PBS2, RGP1, ADD37, LFT1, AIM3, RGC1, SIP5, NGL2, ORM2, NNF1,
TIP41, YMR099C, YHR112C, YPT35, MBR1, ESBP6, PHO91, ORM1, TDA1, MET16, HUL5, ENO2, TIF4631, MNR2, SSA2, NDC80, ISF1, CMS1, UBP7, NOP12, FPR3, BIT2, IGD1, RKM4, DIF1,
PUP2, HBT1, PAM1, PRR1, SPO16, RPL21B, ICP55, CDC19, HOS4, AVO2, WTM2, YGR266W, RPS21B, UBP10, IVY1, BNI5, SRP40, GLO3, GYP1, SDL1, PFK26, YJL070C, CRM1, FPS1, NUP53,
BUD6, PET122, MRP10, HSP60, KEL1, SLM2, PDS1, PUF4, ATG21, TGL1, PKH1, AQY3, BLI1, FMP16, MSS4, YPL077C, NPY1, ALR2, SET5, NGL3, YJU3, CWC25, SBP1, PAH1, YGK3,
YTH1
